ZNF726 (zinc finger protein 726)
Homo sapiens, ChEA3 tissue library, hematopoietic

Content: genes co-expressed with the factor in samples of this tissue

Co-expressed genes (300):
RP11-288H12.3, ELK2BP, CTC-412M14.5, RP11-229P13.2, AL355480.4, LDHAP2, PSMC1P9, ATP6V0D2, CFAP74, NID2, A1BG, PSMC1P4, RP11-106J23.1, KLK10, NPFFR1, MOGAT3, SEC14L6, MBD5, FUT9, YOD1, RP11-572F4.1, CYP3A43, TCF23, RP5-961K14.2, GGT6,
PCDHB1, IQANK1, SLC28A2, SAMD5, HAMP, MOBP, RPL7P23, DENND2A, RPL15P3, PRKN, CTRC, RABGEF1, TMEM134, AFMID, SPATA21, HMGB1P39, PGBD5, MCMDC2, SYNPO2L, RPLP0P2, RPL21P134, ZNF969P, SSTR2, RP11-360D2.2, PDE4C,
TFAP4, RP11-234A1.1, CRYBG2, RPL21P119, ADAM29, CHST6, RP13-585F24.1, PCK1, AL049794.1, MAPT, POPDC1, TACC2, ZNF843, PLPP2, TNNT2, C3orf70, CA5A, CCDC27, SULT2A1, RP1-34L19.1, IL17RD, RPS3AP26, EEF1A1P6, DRAXIN, WNK4,
APPBP2, ABCB5, SLC29A4, AC006386.1, AC012005.1, RP1-296G17.3, RAB36, RPS3AP5, RP11-175B9.3, HAP1, ZNF793, CCDC40, STMND1, TSPAN10, ZNF382, FER1L4, TSLIG3C, SCIN, FRMPD1, MAS1, HCAR1, RP11-266L9.1, EEF1A1P19, LGI1, AARD,
AC073065.3, KLC3, MTND4P30, PRR27, MYH7B, KCNH6, EEF1A1P11, YWHAQP5, ATCAY, SH2D3A, SLC30A2, PLA2G4C, CAMK2B, RPL7P6, RPL7P9, RP11-712B9.6, RP11-16F15.2, RPL3P7, AC016712.1, RP11-50D9.1, ARHGEF4, RP11-492M23.2, RPL4P5, CPT1C, MITD1,
RP11-100N21.1, RNF207, Z97634.3, KSR2, ST8SIA1, DDX25, CCDC198, TMEM191C, SLC52A1, RP11-267J23.1, PRSS27, DMBT1L1, TLCD2, RFTN2, RPL7P1, AC110926.4, EFCAB12, CIBAR1P2, PIGR, ZNF283, TMEM130, BMPR1A, GLB1L3, TRIM73, PTMAP5,
P2RX5-TAX1BP3, LRRN4CL, DMC1, DNAJC22, RP11-613M5.2, SLC16A10, ZIM3, RP11-355O1.7, SYP, DACT3, RIMS2, ITIH5, AC010468.1, SLC7A14, EEF1A1P9, FAM227A, ASB18, HERC2P8, RP11-362F19.2, RPL3P2, SHH, FUT2, CHST5, TTYH1, RPL21P120,
CTC-250P20.1, KIR3DX1, FRG2, RNF223, MYO15A, RP11-286N22.8, EEF1A1P13, LRRC37A9P, CA6, RP11-382D8.5, AC008132.13, ONECUT3, RP11-484L7.1, RP11-15G8.1, KCTD19, HSPA4L, LYPD5, WDR31, C1QTNF2, NMNAT1, ARPIN, STAC2, ACBD7, KRTAP9-6, LASP1NB,
TMC7, ACOXL, FFAR2, DSG3, GTF2IRD1, HERC2P5, RP11-820K3.3, C9orf85, SCRG1, HMGB1P8, LRR1, C2orf92, ZNF90P3, ZNF483, RSPH10B2, SLC24A2, RPL23AP65, RP11-2I17.1, RSPH10B, ZNF713, RBM22P2, SCN3B, HNRNPA1P28, ZBTB8A, ARSB,
FBXL8, C5AR2, DNAL1, SCAND2P, LGSN, OTUD7B, NOS2P3, RERG, ODAPH, RP11-778D9.4, RP11-628J14.1, CTB-147N14.7, DMWD, RBFOX3, CH17-223I5.7, RP11-231P20.2, RP5-1193P9.2, RP11-529J17.5, IGHVII-62-1, RP11-17E15.1, FXYD6P3, RP11-627K11.5, AC005042.1, AC006499.9, AC007322.5,
AC008622.1, AC008641.1, AC011380.1, AC012363.1, AC016734.1, AC018902.1, AC022210.1, AC026449.1, AC055866.1, AC069499.1, AC073130.2, AC091304.1, AC098784.1, AC104581.1, AC105009.1, AC126407.1, AL049872.1, AL138751.1, AL158839.1, AL356135.1, AP001888.1, CR759815.1, CR847794.1, CT476828.15, CT476828.7,
CT476828.8, CTD-2031P19.4, GU182354.5, GU182358.3, HCG19P, IGHD1-1, IGHD1-14, IGHD1-20, IGHD1-26, IGHD1-7, IGHD1OR15-1A, IGHD1OR15-1B, IGHD2-21, IGHD4-11, IGHD4-17, IGHD4-23, IGHD4-4, IGHD4OR15-4A, IGHD4OR15-4B, IGHD5-12, IGHD5-18, IGHD5-24, IGHD5-5, IGHD5OR15-5A, IGHD5OR15-5B
